# calcium-dependent self proteolysis

Organism: Macaca mulatta
Source: Gene Ontology annotations
Aspect: biological process
Evidence codes: IEA electronic annotation

The calcium-dependent hydrolysis of proteins into smaller polypeptides and/or amino acids by cleavage of their own peptide bonds.

Genes annotated directly (1):
- CAPN3 (calpain 3): involved in, IEA

Identifier: GO:1990092
Parent terms: is a self proteolysis
